Organism: Homo sapiens
Source: Enrichr library BioPlex 2017
Set type: proteins that physically interact with the named protein or belong to its complex
Resource: http://bioplex.hms.harvard.edu/

Genes (18):
CCDC91, CENPH, CEP44, CEP72, CLCN3, DTNBP1, E2F5, EXOC4, FAAP100, GGA2, LRP10, MAP1S, RABGAP1, RABGAP1L, SLC38A7, TFDP1, TMEM9B, WASHC3

Gene list: GGA1
